Organism: Homo sapiens
Source: Harmonizome dataset ENCODE Transcription Factor Binding Site Profiles
Set type: transcription factor binding site profile
Association: gene-transcription factor binding site profile associations by binding of transcription factor near transcription start site of gene in cell line
Measurement: transcription factor DNA-binding by ChIP-seq

Genes (2407):
AAAS, AAMDC, AAMP, AARS1, AARS2, AASDHPPT, ABCA11P, ABCA7, ABCB7, ABCB8, ABCD4, ABHD17B, ABHD2, ABHD8, ABL1, ABT1, ACAA1, ACAP2, ACAT2, ACLY, ACO2, ACOT8, ACOX1, ACSF2, ACTL6A,
ACTMAP, ACTN1, ACTN3, ACTR1A, ACTR1B, ACTR2, ACTR6, ACYP1, ADGRF3, ADPRM, ADPRS, ADRM1, ADSL, AEN, AFG2B, AGFG1, AGFG2, AGPAT1, AIMP2, AIP, AK2, AK9, AKAP13, AKAP17A, AKAP8,
AKAP8L, AKIRIN2, AKT1S1, AKT2, AKTIP, ALDH6A1, ALG11, ALG12, ALG5, ALKBH5, ALKBH6, ALKBH7, ALYREF, AMD1, AMER1, AMMECR1L, AMOT, ANAPC11, ANAPC15, ANAPC5, ANKHD1, ANKHD1-EIF4EBP3, ANKMY2, ANKRD11, ANKRD16,
ANKRD27, ANKRD30BL, ANKRD34A, ANKRD39, ANKRD46, ANKRD49, ANKRD54, ANKS3, ANKZF1, ANP32A, ANP32E, AP1AR, AP2A1, AP2B1, AP2S1, AP3D1, AP3M2, AP4B1, AP4M1, AP5Z1, API5, APLP2, APPL1, AQR, ARAF,
ARFGAP1, ARFGAP2, ARFIP1, ARFRP1, ARHGAP19, ARHGAP19-SLIT1, ARHGAP21, ARHGEF1, ARHGEF18, ARID3B, ARID4A, ARID4B, ARK2N, ARL13B, ARL14EP, ARL16, ARL17A, ARL2, ARL2-SNX15, ARL4A, ARL6IP1, ARL6IP6, ARL8B, ARMC6, ARMH1,
ARPC3, ARRB2, ARRDC4, ARVCF, ASB16-AS1, ASB6, ASF1A, ASF1B, ASL, ASPH, ASPM, ASXL1, ATAD2B, ATF2, ATF4, ATF6B, ATF7, ATF7IP2, ATG101, ATG16L1, ATG9A, ATM, ATP5F1B, ATP5F1E, ATP5IF1,
ATP5MC1, ATP5MC2, ATP5MJ, ATP5MK, ATP5PD, ATP6AP1, ATP6AP2, ATP6V0A2, ATP6V1D, ATP6V1E1, ATP6V1G2, ATP7B, ATPAF2, ATXN2L, ATXN3, AURKA, AZIN1, B9D1, B9D2, BABAM1, BACC1, BAD, BAG4, BAIAP2, BAK1,
BANF1, BAZ1B, BAZ2A, BBIP1, BBS10, BBS12, BBX, BCAS3, BCKDHB, BCL2L1, BCL2L11, BCLAF1, BCS1L, BFAR, BICD2, BICRA, BLM, BLOC1S3, BMAL1, BNIP3L, BOLA2, BOLA2B, BOLA3, BOLA3-DT, BORCS6,
BPGM, BRCA1, BRIP1, BRIX1, BRMS1L, BRPF3, BRWD3, BSDC1, BTD, BTG1, BUB3, BUD23, BYSL, BZW2, C11ORF48, C11orf65, C12orf57, C12orf60, C15orf40, C18orf32, C19orf25, C19orf44, C19orf47, C19orf53, C19orf73,
C1GALT1C1, C1QTNF6, C21orf58, C22orf39, C4orf46, C5orf22, C5orf34, C6orf52, C9orf85, CAB39, CACNA1G, CACYBP, CADM2, CAGE1, CALR, CALR3, CALU, CAMTA1, CAND1, CANX, CAPZA1, CASP8AP2, CASP9, CAT, CBLB,
CBX5, CBX8, CCAR2, CCDC102A, CCDC121, CCDC134, CCDC137, CCDC146, CCDC15, CCDC159, CCDC167, CCDC180, CCDC28A, CCDC51, CCDC59, CCDC61, CCDC85C, CCDC90B, CCND3, CCNF, CCNG1, CCNK, CCNL2, CCNYL1, CCT3,
CCT6A, CCT6A2P, CCT7, CD320, CDC20, CDC23, CDC25A, CDC25C, CDC37, CDC45, CDC6, CDCA2, CDCA3, CDH15, CDIPT, CDK16, CDK19, CDK2AP2, CDK4, CDK5R2, CDK5RAP3, CDKL5, CDKN2D, CDKN3, CDR2,
CDS2, CEBPG, CENPA, CENPM, CEP120, CEP131, CEP152, CEP164, CEP192, CEP20, CEP44, CEP57, CEP68, CEP85, CEP89, CERS6, CETN2, CETN3, CETN4P, CFAP184, CFAP20, CFAP36, CFAP43, CFDP1, CHAF1A,
CHCHD2, CHCHD3, CHCHD5, CHCHD7, CHD6, CHD8, CHEK2, CHLSN, CHPF2, CINP, CIPC, CIT, CKAP2L, CKS1B, CLASP1, CLCN6, CLEC16A, CLNS1A, CLP1, CLSPN, CLSTN3, CLTA, CLTC, CLUHP3, CNNM2,
CNNM3, CNOT1, CNOT12, CNOT3, CNOT8, CNPY3, CNST, COA1, COA4, COA6, COASY, COG2, COG3, COG8, COIL, COMMD5, COPA, COPE, COPG2, COPS3, COPS4, COPS5, COPS7A, COPS8, COPS9,
COPZ1, COQ6, COQ7, COQ8A, COQ8B, COTL1, COX14, COX17, COX4I1, COX6B1, COX7A2, COX8A, CPD, CPS1, CRBN, CREB3, CREB3L2, CREB3L3, CREB3L4, CREBRF, CRELD2, CRIPT, CROT, CRYZL1, CS,
CSE1L, CSNK2A2, CSPP1, CSTF1, CTNS, CTPS1, CTTNBP2NL, CUEDC2, CUL3, CUTA, CWC15, CYB561A3, CYB5A, CYB5B, CYB5R5, CYLD, CYP2R1, CYP2U1, CYSRT1, CYTH2, DACH2, DACT3, DALRD3, DANCR, DAPK3,
DAZAP2, DBP, DBT, DCAF11, DCAF15, DCAF17, DCAF4, DCAF7, DCAKD, DCBLD2, DCLRE1B, DCPH1, DCTN3, DCTN4, DCTPP1, DCUN1D4, DDA1, DDB1, DDIT3, DDOST, DDX11, DDX18, DDX24, DDX39A, DDX41,
DDX46, DDX49, DDX50, DDX54, DDX6, DEF8, DENND2C, DENND4A, DENND6B, DEPDC5, DERL1, DERL2, DET1, DEXI, DGCR8, DHCR7, DHODH, DHRS2, DHRS4, DHRS4-AS1, DHRS4L1, DHRS7B, DHTKD1, DHX30, DHX38,
DHX8, DIAPH3, DIDO1, DIS3, DISP1, DLGAP5, DMAC2, DMWD, DMXL1, DNAAF3, DNAAF8, DNAJA1, DNAJB11, DNAJB5, DNAJB9, DNAJC11, DNAJC14, DNAJC16, DNAJC27, DNAJC27-AS1, DNAJC3, DNAJC30, DNAJC7, DNAL4, DNM2,
DOLPP1, DPCD, DPH2, DPH7, DPM1, DPP3, DPP8, DPY19L3, DRC10, DRC12, DRC2, DRC3, DRG1, DROSHA, DUSP10, DUSP12, DUSP28, DUSP7, DYNLRB1, E2F1, E2F3, E2F7, E2F8, EARS2, EBP,
ECSIT, EDA, EDEM3, EDF1, EEF1AKMT2, EEIG1, EFCAB11, EFNB2, EHD4, EIF1, EIF1AD, EIF2AK3, EIF2B2, EIF2B4, EIF2S1, EIF3CL, EIF3G, EIF3J, EIF4A1, EIF5, EIF5A, EIF5B, EIF6, ELAC1, ELAC2,
ELAVL1, ELMO2, ELOC, ELP4, ELP6, EMC2, EMC8, EMC9, EMG1, ENGASE, ENO1, ENO1-AS1, ENSA, ENTPD3-AS1, ENTPD7, EPB41, EPCIP-AS1, EPHB3, EPM2AIP1, ERAP1, ERBB2, ERC2, ERCC1, ERCC2, ERCC3,
ERCC5, ERG28, ERGIC3, ERH, ERI3, ERICH1, ERV3-1, ESR2, ESRP2, ESYT1, ETAA1, ETF1, ETFB, ETFDH, ETV5, EVI5L, EXOC4, EXOSC3, EXOSC6, EXOSC8, F11R, F2, FAAP24, FAM111B, FAM117A,
FAM117B, FAM120A, FAM120AOS, FAM133B, FAM156A, FAM161A, FAM161B, FAM185A, FAM221B, FAM32A, FAM3C, FAM76A, FAM76B, FANCF, FANCI, FANCM, FASN, FASTKD3, FAT4, FBH1, FBXL6, FBXL9P, FBXO11, FBXO24, FBXO31,
FBXO36, FBXO5, FBXO8, FCHO1, FDFT1, FDXR, FER, FERRY3, FGD6, FGFBP3, FH, FHIT, FICD, FIG4, FIMP1, FIRRM, FKBP14, FKBP2, FKBP3, FKBP8, FKBPL, FLAD1, FLII, FLJ21408, FLJ22184,
FLYWCH2, FMNL3, FNBP4, FNTA, FOXK2, FOXN2, FOXO1, FOXO3, FOXRED1, FRMD5, FRS3, FRYL, FTL, FUCA1, FUNDC1, FUT2BP, FUT8, FYN, FYTTD1, FZD7, G2E3, G3BP1, GABARAP, GABARAPL2, GADD45B,
GALNT18, GANAB, GART, GATAD2A, GATAD2B, GBA1LP, GBF1, GCA, GCDH, GCSH, GDAP2, GDI2, GEN1, GET3, GFM1, GFPT1, GGA1, GGCT, GGPS1, GID4, GID8, GINS2, GIPC1, GLA, GLCCI1,
GLCE, GLI4, GLO1, GLRX5, GLS, GLS2, GM2A, GMNN, GNA11, GNA12, GNAI2, GNAZ, GOLGB1, GOLIM4, GOLPH3L, GOLT1B, GON7, GOPC, GOSR1, GOT1, GOT2, GPATCH4, GPC2, GPN1, GPN2,
GPR108, GPR137, GPR137C, GPR155, GPR158, GPR35, GPX1, GPX3, GPX4, GRK6, GRN, GRPEL1, GSK3B, GSTT1, GTF2E1, GTF2IRD2, GTF2IRD2B, GTF3C1, GTF3C5, GTPBP1, GTPBP4, GUCD1, GUSBP1, GUSBP4, GYS1,
H1-2, H2AC19, H2AC6, H2AJ, H2AX, H2AZ1, H2AZ2, H2BC4, H3C14, H3C15, H4C11, H4C12, H4C3, HABP4, HACL1, HACL2, HAPSTR1, HARS1, HARS2, HAT1, HAUS7, HBP1, HCG25, HDAC1, HDAC11,
HDAC4, HDAC6, HDDC3, HDGFL2, HDIP1, HDLBP, HEMK1, HERC2, HERC2P2, HERC3, HERPUD1, HES1, HEXIM1, HEXIM2, HGH1, HGS, HIBADH, HIBCH, HIF1AN, HIKESHI, HINFP, HINT2, HINT3, HIP1, HIPK1,
HJURP, HLTF, HMBOX1, HMBS, HMG20B, HMGB2, HMGCR, HMGCS1, HMMR, HNMT, HNRNPA0, HNRNPA1, HNRNPA1P10, HNRNPA3, HNRNPAB, HNRNPC, HNRNPD, HNRNPH2, HNRNPK, HNRNPLL, HNRNPR, HNRNPUL1, HNRNPUL2, HNRNPUL2-BSCL2, HOMEZ,
HOOK1, HOOK2, HRAS, HS2ST1, HS3ST3B1, HSCB, HSD17B12, HSF2, HSP90B1, HSPA1L, HSPA2, HSPA5, HSPA8, HSPB6, HSPD1, HSPE1, HSPE1-MOB4, HTT, HTT-AS, HYCC1, HYKK, IBTK, ID1, ID2, IDH3G,
IDI1, IER2, IER5, IER5L, IFFO1, IFI27L1, IFT122, IFT27, IFT46, IGFLR1, IK, IL11RA, IL6ST, ILK, IMMP1L, IMMT, INCENP, ING1, ING4, INHBE, INIP, INPP5K, INTS1, INTS3, INTS4,
INTS9, IP6K1, IP6K2, IPO11, IPO4, IRF2, IRX3, ISCA2, ISOC2, ISY1, ISY1-RAB43, ITFG2, ITPKC, ITSN1, IVD, IVNS1ABP, JAGN1, JMJD6, JPT1, JPT2, JRK, JUP, KANK3, KANSL2, KAT6B,
KAT7, KAT8, KATNB1, KATNIP, KBTBD3, KCNAB2, KCTD2, KCTD5, KCTD7, KCTD9, KDM1A, KDM3A, KDM3B, KDM4A, KDM4B, KDM4D, KDM6A, KGD4, KHDC4, KHDRBS2, KHSRP, KIAA1143, KIF14, KIF15, KIF1B,
KIF20B, KIF22, KIF24, KIFC2, KLC4, KLF5, KLF7, KLHDC2, KLHL24, KLHL25, KMT5A, KMT5C, KNTC1, KPNB1, KRABD5, KRTCAP2, KYAT3, LAMTOR4, LANCL1, LAPTM4A, LAS1L, LCA5, LCMT1, LENG1, LENG8,
LETM2, LIN37, LIN52, LIN54, LINC00273, LINC00339, LIPT2, LIX1L, LLGL1, LMAN2, LMAN2L, LMBR1L, LMCD1, LMNTD2, LMO4, LMTK2, LNP1, LNX2, LOC100129518, LOC100129917, LOC100130950, LOC100133315, LOC100268168, LOC100499484, LOC100507217,
LOC100507373, LOC100507462, LOC148413, LOC148709, LOC256880, LOC283194, LOC285074, LOC286190, LOC339874, LOC391322, LOC439994, LOC440600, LOC554206, LOC642361, LOC644656, LOC728819, LOC730101, LPCAT3, LPXN, LRCH4, LRIG1, LRRC14, LRRC28, LRRC45, LRRC47,
LRRC56, LRRC59, LSM1, LSM4, LTN1, LTV1, LUZP6, LYRM7, LYST, LZTFL1, MACO1, MAEA, MAF1, MAGI1, MAGI3, MAML1, MAMSTR, MAN1A1, MANF, MAP1LC3B, MAP2K3, MAP3K11, MAP3K12, MAP3K14, MAP3K3,
MAP3K9, MAP4, MAPK14, MAPK1IP1L, MAPK7, MAPK8IP3, MAPK9, MARCHF2, MARCHF3, MARS1, MAST4, MATCAP1, MAVS, MBD2, MBD4, MBIP, MCM10, MCM3, MCM5, MCM7, MCM8, MCU, MDC1, MDH1, MDM4,
MDP1, ME2, MEAK7, MECP2, MED19, MED20, MED23, MED29, MED30, MED4, MED7, MED8, MEF2D, MEGF8, MEGF9, MEST, METAP2, METTL13, METTL14, METTL18, METTL23, METTL25, METTL27, METTL8, METTL9,
MEX3C, MFAP1, MFSD12, MGAT2, MGME1, MICU1, MIEF2, MIGA2, MIIP, MIPEP, MIR1181, MIR1539, MIR191, MIR22HG, MIR3193, MIR3648-1, MIR3652, MIR3655, MIR3687-1, MIR425, MIR4258, MIR4442, MIR4449, MIR4470, MIR4479,
MIR4519, MIR4638, MIR4779, MIR638, MIR639, MIR658, MIR663A, MIR663B, MIR933, MIS12, MKKS, MLH1, MLLT1, MMAB, MNMIP1, MOCS3, MOGS, MON1B, MORC2, MORF4L2, MOSPD1, MOSPD3, MPC1, MPHOSPH8, MPND,
MPRIP, MPV17, MPV17L2, MPZL1, MRE11, MRNIP, MROH1, MROH8, MRPL12, MRPL18, MRPL2, MRPL28, MRPL37, MRPL4, MRPL43, MRPL47, MRPL51, MRPS10, MRPS12, MRPS2, MRPS30, MRPS33, MRTFA, MSANTD4, MSH2,
MSL3, MSMO1, MST1P2, MSTO1, MSTO2P, MSX1, MTAP, MTERF1, MTF1, MTFR2, MTHFD1, MTHFD2, MTHFR, MTMR12, MTMR14, MTMR4, MTOR, MTPN, MTR, MTRES1, MTRFR, MTRR, MTTP, MUS81, MVD,
MVK, MXD1, MXD4, MYD88, MYG1, MYH10, MYH14, MYH9, MYLIP, MZF1, NAA60, NABP2, NACA, NACC1, NAIF1, NANOS1, NARF, NAT9, NAXD, NBR1, NBR2, NCAPD2, NCAPD3, NCBP1, NCBP3,
NCK1, NCOA2, NCSTN, NDUFA11, NDUFA2, NDUFA6, NDUFAB1, NDUFAF3, NDUFAF4, NDUFAF8, NDUFB5, NDUFB7, NDUFS8, NECAP2, NEDD1, NEK4, NEK7, NEMP1, NET1, NEU1, NF2, NFATC2IP, NFE2L1, NFIA, NFKBIB,
NFKBIL1, NFYA, NFYB, NGB, NGDN, NIP7, NIPAL3, NKIRAS2, NLE1, NLK, NMT1, NOC3L, NOL6, NOL7, NOL9, NOLC1, NOM1, NOMO1, NOMO2, NOMO3, NONO, NOP53, NOP58, NOVA1, NPAT,
NPC2, NPHP4, NR2C1, NR2C2, NR3C2, NRBP1, NRXN2, NSDHL, NSMCE1, NSMCE4A, NT5DC2, NUBP2, NUCB2, NUCKS1, NUDC, NUDCD2, NUDT16, NUDT16L1, NUDT2, NUDT21, NUDT22, NUFIP2, NUMB, NUP88, NUP98,
NUS1, NUSAP1, NXPE3, NXT1, OARD1, OAZ1, OGDH, OGFOD1, OGG1, OIP5, OIP5-AS1, OLA1, ONECUT2, OPA3, ORAI3, ORC2, ORC3, ORC5, ORC6, ORMDL1, ORMDL2, OS9, OSBP, OSBPL2, OSBPL3,
OSBPL7, OST4, OTUB2, OTUD5, OTUD6B, OTULINL, OTX1, OXLD1, OXSR1, P2RX6P, P4HB, PAAF1, PABPC4, PABPN1, PACSIN2, PAF1, PAGR1, PAIP1, PAIP2B, PAK1IP1, PAN2, PANK2, PARD6B, PARL, PARP3,
PARS2, PASK, PAXBP1, PBX3, PBXIP1, PC, PCBP2, PCCB, PCF11, PCGF1, PCIF1, PCLAF, PCNA, PCNA-AS1, PCNP, PCNT, PCNX3, PCOTH, PCSK4, PCYOX1L, PCYT1A, PDCD10, PDCD11, PDCD2, PDE6D,
PDHA1, PDIA4, PDIA6, PDK2, PDP2, PDPK1, PDXP, PDZD7, PEF1, PER2, PER3, PET100, PEX1, PEX12, PEX16, PEX19, PEX6, PFDN5, PFN4, PGAP2, PGAP3, PGBD1, PGBD2, PGD, PGK1,
PGP, PHB1, PHB2, PHF12, PHF14, PHF20, PHF5A, PHKG2, PHPT1, PHTF2, PI4K2A, PIBF1, PIERCE1, PIGF, PIGM, PIGN, PIGO, PIGS, PIGT, PIK3C3, PILRB, PIMREG, PIN1, PIP4P1, PIP5KL1,
PITRM1, PJA2, PKIB, PKNOX1, PLA2G15, PLAG1, PLAGL2, PLCG1, PLCL1, PLD3, PLEKHA8, PLEKHH2, PLEKHH3, PLGRKT, PLIN3, PLPBP, PLS3, PMF1, PMF1-BGLAP, PML, PMS1, PMS2, PMS2P1, PMS2P2, PMS2P4,
PMS2P5, PNKD, PNKP, PNN, PNPLA8, PNPO, PODNL1, POFUT1, POLD2, POLD4, POLDIP2, POLL, POLM, POLQ, POLR1D, POLR1H, POLR2C, POLR2I, POLR2J, POLR2J2, POLR2J3, POLR2J4, POLR3A, POLR3C, POLR3GL,
POLR3K, POLRMT, POP5, PPFIA3, PPFIBP1, PPIA, PPIL1, PPM1B, PPM1D, PPM1K, PPOX, PPP1R15B, PPP1R3F, PPP1R7, PPP2CB, PPP2R1A, PPP2R3C, PPP2R5A, PPP2R5D, PPP2R5E, PPP3CA, PPP3CA-DT, PPP4R3B, PPP6R3, PRADC1,
PRC1, PRCC, PRDM7, PRDM9, PRDX5, PRICKLE4, PRKAB2, PRKACA, PRKCZ, PRMT1, PRMT5, PROC, PRORP, PROSER3, PRPF18, PRPF38B, PRPF40A, PRPF6, PRPF8, PRPSAP1, PRR11, PRR13, PRR14L, PSAT1, PSCA,
PSKH1, PSMA3-AS1, PSMA5, PSMB1, PSMB10, PSMB3, PSMB7, PSMC3, PSMC3IP, PSMD1, PSMD11, PSMD6, PSME2, PSME3IP1, PSPH, PTBP1, PTK2B, PTMA, PTP4A1, PTPN1, PTRH1, PWWP2A, PYCR2, PYCR3, QARS,
QPCTL, QTGAL, R3HCC1, R3HDM1, RAB11A, RAB11B, RAB2B, RAB3A, RAB40B, RAB40C, RAB4B, RAB4B-EGLN2, RAB5B, RAB5C, RAB6A, RAB8A, RABGAP1, RABGGTA, RABL3, RAD1, RAD51AP1, RAD51AP2, RAD54L, RALB, RALGPS1,
RANBP1, RAP2A, RAP2B, RARS2, RASSF7, RBBP4, RBIS, RBM14, RBM14-RBM4, RBM15, RBM17, RBM22, RBM25, RBM27, RBM39, RBM4, RBM42, RBM45, RBM48, RBMX, RBMXL1, RBP5, RBX1, RCL1, RCN2,
RCOR1, RECQL, RECQL4, RECQL5, REEP6, RELCH, REX1BD, RFWD3, RFX1, RFX2, RGS9BP, RHEB, RHOT2, RHPN1, RHPN1-AS1, RIMOC1, RINT1, RIOK1, RITA1, RLN1, RLN2, RMI1, RMI2, RMND1, RMND5A,
RND1, RNF103-CHMP3, RNF115, RNF121, RNF13, RNF167, RNF168, RNF181, RNF20, RNF216, RNF216P1, RNF25, RNF26, RNF31, RNF34, RNF4, RNF41, RNF5P1, RNF6, RNFT2, RNU6ATAC, RO60, ROGDI, RP2, RPAIN,
RPE, RPL10, RPL11, RPL13, RPL13A, RPL13AP5, RPL18, RPL18A, RPL26, RPL26L1, RPL27, RPL36, RPL36A, RPL36A-HNRNPH2, RPL36AL, RPL37, RPL37A, RPL38, RPL41, RPL5, RPL7L1, RPLP0, RPLP1, RPN2, RPP14,
RPS11, RPS14, RPS15, RPS17, RPS19, RPS19BP1, RPS20, RPS27L, RPS3A, RPS4X, RPS6, RPS6KA5, RPS7, RPS9, RPSA, RPUSD3, RRAGB, RRAGC, RRBP1, RRN3, RRN3P1, RRN3P2, RRP8, RRP9, RSAD1,
RSBN1L, RSF1, RSL1D1, RSPH1, RSPH4A, RSPRY1, RSRC2, RTEL1, RTEL1-TNFRSF6B, RTN4, RTRAF, RTTN, RUBCN, RUFY2, RUMY1, RUMY2, RUMY4, RUVBL1, RUVBL2, RWDD4, SAAL1, SALL1, SAMD10, SAMD4B, SAMTOR,
SAP130, SAP30BP, SAP30L, SARNP, SARS2, SAXO6, SBDS, SBDSP1, SCAF8, SCAI, SCAMP2, SCAND2P, SCAND3, SCARNA13, SCARNA16, SCARNA2, SCLY, SCO1, SCYL3, SDC2, SDF2L1, SDHB, SDHD, SDR39U1, SEC11A,
SEC14L1, SEC23B, SEC61G, SECISBP2, SEL1L, SELENOF, SELENOI, SELENOO, SEM1, SEMA4F, SEPHS2, SEPTIN2, SEPTIN7P2, SERINC1, SERPINI1, SERTAD1, SERTAD3, SETD3, SETD5, SF1, SF3A3, SF3B2, SF3B5, SF3B6, SFPQ,
SFXN3, SFXN5, SGF29, SGO2, SGTA, SH2B1, SH3GL1, SHARPIN, SHC1, SHKBP1, SHMT1, SHOC2, SHPK, SIN3A, SIRT2, SIVA1, SIX5, SKA2, SLC11A2, SLC15A4, SLC19A2, SLC25A11, SLC25A19, SLC25A25, SLC25A28,
SLC25A3, SLC25A36, SLC25A37, SLC25A38, SLC25A42, SLC25A44, SLC26A2, SLC27A1, SLC2A8, SLC30A1, SLC30A6, SLC33A2, SLC35A1, SLC35B1, SLC38A10, SLC38A12, SLC39A1, SLC39A3, SLC39A9, SLC41A1, SLC43A2, SLC52A2, SLC9A1, SLC9A8, SLF2,
SLFN5, SLX1A, SLX1A-SULT1A3, SLX1B, SLX1B-SULT1A4, SLX4IP, SMAD2, SMARCA2, SMARCD1, SMC6, SMDT1, SMIM12, SMIM26, SMIM7, SMIM8, SMOC1, SMTN, SNAPC4, SND1, SNHG10, SNHG11, SNHG20, SNORA26, SNORA50C, SNORA6,
SNORA70, SNORA71D, SNORA71E, SNORD104, SNORD35B, SNORD54, SNORD59A, SNORD60, SNORD61, SNORD68, SNRNP25, SNRNP40, SNRPA, SNRPC, SNRPD1, SNRPD2, SNRPD3, SNRPE, SNX11, SNX16, SNX17, SNX3, SNX5, SOCS5, SOCS7,
SON, SORT1, SP1, SP2, SP3, SPAG7, SPATA2, SPATA2L, SPATC1L, SPC24, SPC25, SPEF2, SPHK2, SPOUT1, SPRING1, SPRYD3, SPRYD7, SPSB3, SPTLC2, SPTY2D1, SQLE, SREK1, SRGAP1, SRM, SRP14,
SRP19, SRP54, SRP68, SRPRA, SRRM1, SRRM3, SRSF6, SS18L2, SSBP1, SSBP3, SSR3, SSR4, SSRP1, ST3GAL3, ST7L, STAG3, STAG3L1, STAG3L2, STAG3L3, STAG3L4, STAMBP, STARD3NL, STARD4, STARD5, STARD7,
STAT2, STAT3, STIL, STIP1, STK11, STK11IP, STK36, STK40, STOML1, STOML2, STPG1, STRA13, STRAP, STRIP2, STT3A, STT3B, STX10, STX5, STX7, STXBP5, SUCO, SUFU, SUGP2, SUGT1, SUN1,
SUN2, SUOX, SUZ12, SWSAP1, SYF2, SYNGAP1, SYS1, SYS1-DBNDD2, SYVN1, SZT2, TAB1, TADA2B, TAF1C, TAF8, TAMM41, TANGO2, TARBP2, TARS1, TARS2, TAS1R1, TBC1D10B, TBC1D12, TBC1D17, TBC1D22A, TBCB,
TBCCD1, TBCE, TBP, TBPL1, TCERG1, TCF3, TCP1, TCTN3, TDG, TDP1, TDRKH, TECPR1, TECPR2, TECR, TEDC1, TEN1, TEN1-CDK3, TENT5B, TEPSIN, TESK2, TEX261, TFB1M, TFB2M, TFCP2, TFEB,
TGS1, THAP1, THAP2, THAP5, THAP7, THAP7-AS1, THAP9, THG1L, THOC1, THOC5, TICRR, TIGD3, TIGD4, TIMM10, TIMM17A, TIMM44, TIMM50, TIMM8B, TIMMDC1, TINF2, TIPE1, TKFC, TLE4, TLN1, TMA7,
TMBIM6, TMCC2, TMED1, TMEM120A, TMEM138, TMEM160, TMEM161A, TMEM161B, TMEM167A, TMEM168, TMEM170A, TMEM179B, TMEM184C, TMEM198B, TMEM205, TMEM208, TMEM216, TMEM230, TMEM256, TMEM256-PLSCR3, TMEM259, TMEM260, TMEM267, TMEM38A, TMEM45A,
TMEM50B, TMEM53, TMEM60, TMEM68, TMEM8B, TMEM9, TMEM91, TMEM94, TMEM97, TMTC4, TMUB2, TMX2, TMX2-CTNND1, TNKS, TNPO2, TNRC18, TNRC6B, TOM1, TOM1L2, TOMM22, TOMM40, TOMM40L, TOMM5, TOMM6, TOMM70,
TOP2A, TOP2B, TOX4, TP53TG1, TPCN1, TPD52L2, TPGS1, TPP2, TPRA1, TPRG1L, TPRKB, TPRN, TPX2, TRAF2, TRAF6, TRAF7, TRAFD1, TRAIP, TRAM1, TRAPPC11, TRAPPC2B, TRAPPC6A, TRAPPC6B, TRIM24, TRIM32,
TRIM35, TRIM41, TRIM45, TRIM46, TRIM52, TRIM9, TRIP11, TRIP12, TRIQK, TRMT1, TRMT10A, TRMT10C, TRMT112, TRMT2A, TRMT6, TRMU, TROAP, TRPT1, TSACC, TSFM, TSLIG1, TSLIG3C, TSPAN15, TSPAN3, TSPAN31,
TSTD2, TTBK2, TTC16, TTC23, TTC41P, TTC5, TTC9C, TTF2, TTK, TTLL5, TTYH3, TUBB4B, TUFM, TUG1, TULP3, TUSC2, TWNK, TXNDC16, TXNDC9, TXNL4B, TYK2, TYW1, TYW1B, U2AF2, UACA,
UBALD1, UBALD2, UBE2C, UBE2F, UBE2F-SCLY, UBE2J2, UBE2Q2P2, UBE2Z, UBFD1, UBP1, UBR7, UBXN6, UBXN8, UCHL5, UFD1, UGGT1, UGP2, UHRF1, UNG, UPRT, UQCC3, UQCC5, UQCC6, UQCRC2, USF3,
USP1, USP15, USP16, USP22, USP5, UTP11, UTP23, UVRAG, UXT, VAMP1, VBP1, VCL, VCP, VEZT, VIRMA, VMA12, VMAC, VPS26B, VPS35, VPS4A, VPS4B, VPS53, VRK3, VTRNA1-2, WARS1,
WASF2, WASF3, WASHC3, WBP1, WBP11, WBP1L, WBP2, WDCP, WDPCP, WDR25, WDR3, WDR37, WDR45, WDR59, WDR5B, WDR6, WDR7, WDR70, WDR75, WDR81, WDR89, WDTC1, WFS1, WHAMM, WIPI1,
WWP2, XAB2, XBP1, XPO1, XRCC3, XRCC4, XRN1, XRN2, XTBD1, YBX1, YIF1A, YJU2, YJU2B, YLPM1, YPEL2, YPEL5, YTHDF2, YWHAQ, YY1, ZBED5, ZBED8L, ZBTB11, ZBTB20, ZBTB3, ZBTB43,
ZBTB48, ZBTB5, ZBTB7A, ZBTB7B, ZBTB8B, ZC3H10, ZC3H6, ZC3H7A, ZCCHC14, ZCCHC17, ZCCHC4, ZCCHC9, ZDHHC12, ZDHHC13, ZDHHC24, ZDHHC5, ZDHHC9, ZFAND2A, ZFAND4, ZFC3H1, ZFP41, ZFP62, ZFP91, ZFP91-CNTF, ZFTRAF1,
ZFYVE21, ZGPAT, ZIK1, ZKSCAN1, ZKSCAN3, ZKSCAN4, ZKSCAN5, ZKSCAN8, ZMAT2, ZMYM2, ZMYM5, ZNF101, ZNF107, ZNF134, ZNF138, ZNF142, ZNF143, ZNF148, ZNF16, ZNF165, ZNF17, ZNF174, ZNF175, ZNF195, ZNF197,
ZNF202, ZNF211, ZNF212, ZNF213, ZNF219, ZNF23, ZNF250, ZNF251, ZNF252P, ZNF252P-AS1, ZNF253, ZNF267, ZNF271P, ZNF273, ZNF282, ZNF3, ZNF324, ZNF324B, ZNF34, ZNF367, ZNF384, ZNF394, ZNF398, ZNF416, ZNF417,
ZNF419, ZNF425, ZNF43, ZNF430, ZNF431, ZNF436, ZNF436-AS1, ZNF44, ZNF442, ZNF443, ZNF444, ZNF445, ZNF460, ZNF473, ZNF490, ZNF493, ZNF496, ZNF497, ZNF501, ZNF517, ZNF519, ZNF543, ZNF547, ZNF548, ZNF552,
ZNF554, ZNF555, ZNF556, ZNF563, ZNF564, ZNF57, ZNF572, ZNF574, ZNF584, ZNF587, ZNF594, ZNF597, ZNF598, ZNF599, ZNF613, ZNF619, ZNF620, ZNF621, ZNF622, ZNF623, ZNF626, ZNF628, ZNF629, ZNF653, ZNF655,
ZNF669, ZNF672, ZNF678, ZNF680, ZNF682, ZNF687, ZNF689, ZNF691, ZNF695, ZNF696, ZNF7, ZNF70, ZNF700, ZNF707, ZNF709, ZNF714, ZNF724, ZNF737, ZNF747, ZNF767P, ZNF768, ZNF77, ZNF772, ZNF773, ZNF774,
ZNF775, ZNF776, ZNF787, ZNF789, ZNF791, ZNF799, ZNF8, ZNF805, ZNF823, ZNF837, ZNF85, ZNF90, ZNF91, ZNF92, ZNRF2, ZRANB2, ZRANB3, ZSCAN12, ZSCAN16, ZSCAN2, ZSCAN20, ZSCAN21, ZSCAN23, ZSCAN25, ZSCAN26,
ZSCAN30, ZSCAN32, ZSCAN9, ZSWIM1, ZSWIM3, ZSWIM4, ZWINT

Set: SP2_HepG2_hg19_2
